Organism: Homo sapiens
Source: Enrichr library Cancer Cell Line Encyclopedia
Set type: genes highly expressed in a cancer cell line relative to other lines
Resource: https://portals.broadinstitute.org/ccle/home

Genes (240):
SLC5A12 CYB5B NUP37 KIF26B ZNF710 GGT7 HDAC9 ASMTL SLC16A6 TMEM41B DNAH12 TNNI2 BRD4 RBAK HTR2C ASCL2 CAB39L LIME1 KRTAP2-2 PDE2A AIMP2 COLEC11 ANO7 NAPB CDC34
SSTR1 CHADL GAGE1 RAB11FIP4 RAB42 HEYL LOC100506385 TMEM51-AS1 CES5A LOC100505832 SRSF12 RASGEF1C VWCE RAB6A FGF19 LATS1 PCMTD2 ZBTB49 CNNM1 SNAI1 LOC100288413 FGL2 KRTAP3-3 TMEM52 FGFRL1
SLC1A5 SHISA8 PEX3 LOC100127888 ULBP3 PCDHGB7 LOC728095 PCDHB6 APCDD1 NOTUM SLCO3A1 FBLN2 LAMC3 LOC100506622 FRAT1 USP42 BMP5 HEY2 SLMAP IGF2-AS SMOC2 SLC46A1 TMEM74B KDM4C PHF2P1
DOCK3 CDKL2 RBSN ANGPT2 SHISA9 ZBTB46 FBXO15 SEC14L5 ACTL8 FGD5 WDR37 LOC100507077 FBN3 NKD1 GABRA1 ARG2 ZBED1 KRTAP3-2 NANP CNTN5 WDR88 CDH19 COL9A2 DEFA5 ZNF233
PCP4 FAM53A LMF1 BEAN1 PLPPR4 GZF1 CPLX2 HUS1B FGF4 H1-9P CCDC171 SHC2 MYH7B LOC201477 CASC2 ZNF503 MIB2 ISM2 IGSF5 PPDPFL CD99P1 AMMECR1L KIF19 SP6 DIRAS2
ADARB2 FGF20 H19 SH3RF3 KITLG LOC100379224 CTAG2 WIF1 NOX3 SDK2 GSS TMEM143 SPATA13 ASPSCR1 CLEC3A EXOC2 KREMEN1 MICU3 TTLL4 SLC6A1 SCN5A M1AP SLC45A1 LARGE2 INHBB
ADGRD1 RFPL2 PROX1 ZNF385C DLGAP1 GABRG2 NXT1 EIF4G2 ULBP1 GPR155 SLC13A3 STRA6 ATP6V0A4 HRK MED13 GABRB2 SP5 FGF9 ZNF853 EDAR LOC100507537 EGR2 FHDC1 SORBS1 ZNF391
NFE2 ADRA2C ZNF204P ZNF337 XRN2 SPTBN5 BRSK2 PRDM16 A2M FAM90A1 C20orf96 CD8A ACSS2 ARSI DOK7 SEMA3D BRD7 LOC100505500 NSMF LOC100287216 TRPV6 CHRNA1 FAM13C SYT8 FGF21
TTYH1 DACH1 LOC100505683 LOC100507150 HCN2 ADO LDHC CA6 LOC100507054 SOX8 ALLC IGDCC3 CHL1 FGF3 FOXK1 KLK15 PALM RP9P GJB1 USP47 PLEKHB1 FOXF2 RP9 LINC01549 AXIN2
PRDM10 FMO3 SOX6 CGNL1 KIF26A CEP112 HSPA12A TDRD1 MAML1 LOC401068 KRT40 ARSG LOC100289019 CALML3 MTNR1A

Set: GSS STOMACH
